microRNA set: LOC388692
Species: Homo sapiens
Database: miEAA, NPInter precursor

microRNAs (1):
- hsa-mir-30c-1
